# L-valine transmembrane transport

Organism: Sus scrofa
Source: Gene Ontology annotations
Aspect: biological process
Evidence codes: IEA electronic annotation

The directed movement of L-valine across a membrane.

Genes annotated directly (1):
- SLC43A1 (solute carrier family 43 member 1): involved in, IEA

Identifier: GO:1903785
Parent terms: is a valine transport; is a L-alpha-amino acid transmembrane transport
